# DG(18:4(6Z,9Z,12Z,15Z)/22:1(13Z)/0:0)

Organism: Homo sapiens
Source: Harmonizome dataset HMDB Metabolites of Enzymes
Set type: metabolite
Association: protein-metabolite associations by manual literature curation
Measurement: association by literature curation

Genes (120):
- AGK (acylglycerol kinase)
- AKAP13 (A-kinase anchoring protein 13)
- ARAF (A-Raf proto-oncogene, serine/threonine kinase)
- ARHGAP29 (Rho GTPase activating protein 29)
- ARHGAP45 (Rho GTPase activating protein 45)
- ARHGEF2 (Rho/Rac guanine nucleotide exchange factor 2)
- ARHGEF28 (Rho guanine nucleotide exchange factor 28)
- AWAT1 (acyl-CoA wax alcohol acyltransferase 1)
- AWAT2 (acyl-CoA wax alcohol acyltransferase 2)
- BRAF (B-Raf proto-oncogene, serine/threonine kinase)
- CDC42BPA (CDC42 binding protein kinase alpha)
- CDC42BPB (CDC42 binding protein kinase beta)
- CDC42BPG (CDC42 binding protein kinase gamma)
- CDIPT (CDP-diacylglycerol--inositol 3-phosphatidyltransferase)
- CDS1 (CDP-diacylglycerol synthase 1)
- CDS2 (CDP-diacylglycerol synthase 2)
- CEL (carboxyl ester lipase)
- CHN1 (chimerin 1)
- CHN2 (chimerin 2)
- CHPT1 (choline phosphotransferase 1)
- CIT (citron rho-interacting serine/threonine kinase)
- DAGLA (diacylglycerol lipase alpha)
- DAGLB (diacylglycerol lipase beta)
- DEF8 (differentially expressed in FDCP 8 homolog)
- DGAT1 (diacylglycerol O-acyltransferase 1)
- DGAT2 (diacylglycerol O-acyltransferase 2)
- DGAT2L6 (diacylglycerol O-acyltransferase 2 like 6)
- DGKA (diacylglycerol kinase alpha)
- DGKB (diacylglycerol kinase beta)
- DGKD (diacylglycerol kinase delta)
- DGKE (diacylglycerol kinase epsilon)
- DGKG (diacylglycerol kinase gamma)
- DGKH (diacylglycerol kinase eta)
- DGKI (diacylglycerol kinase iota)
- DGKK (diacylglycerol kinase kappa)
- DGKQ (diacylglycerol kinase theta)
- DGKZ (diacylglycerol kinase zeta)
- GAL3ST1 (galactose-3-O-sulfotransferase 1)
- GMIP (GEM interacting protein)
- KSR1 (kinase suppressor of ras 1)
- KSR2 (kinase suppressor of ras 2)
- LIPC (lipase C, hepatic type)
- LIPE (lipase E, hormone sensitive type)
- LIPF (lipase F, gastric type)
- LIPG (lipase G, endothelial type)
- LPL (lipoprotein lipase)
- MOGAT1 (monoacylglycerol O-acyltransferase 1)
- MOGAT2 (monoacylglycerol O-acyltransferase 2)
- MOGAT3 (monoacylglycerol O-acyltransferase 3)
- MYO9A (myosin IXA)
- MYO9B (myosin IXB)
- PCYT1A (phosphate cytidylyltransferase 1A, choline)
- PDZD8 (PDZ domain containing 8)
- PGS1 (phosphatidylglycerophosphate synthase 1)
- PITPNM1 (phosphatidylinositol transfer protein membrane associated 1)
- PLCB1 (phospholipase C beta 1)
- PLCB2 (phospholipase C beta 2)
- PLCB3 (phospholipase C beta 3)
- PLCB4 (phospholipase C beta 4)
- PLCD1 (phospholipase C delta 1)
- PLCD3 (phospholipase C delta 3)
- PLCD4 (phospholipase C delta 4)
- PLCE1 (phospholipase C epsilon 1)
- PLCG1 (phospholipase C gamma 1)
- PLCG2 (phospholipase C gamma 2)
- PLCH1 (phospholipase C eta 1)
- PLCH2 (phospholipase C eta 2)
- PLCZ1 (phospholipase C zeta 1)
- PLEKHM1 (pleckstrin homology and RUN domain containing M1)
- PLEKHM1P1 (pleckstrin homology and RUN domain containing M1 pseudogene 1)
- PLEKHM3 (pleckstrin homology domain containing M3)
- PLPP1 (phospholipid phosphatase 1)
- PLPP2 (phospholipid phosphatase 2)
- PLPP3 (phospholipid phosphatase 3)
- PNLIP (pancreatic lipase)
- PNLIPRP1 (pancreatic lipase related protein 1)
- PNLIPRP2 (pancreatic lipase related protein 2 (gene/pseudogene))
- PNLIPRP3 (pancreatic lipase related protein 3)
- PNPLA2 (patatin like domain 2, triacylglycerol lipase)
- PNPLA3 (patatin like domain 3, 1-acylglycerol-3-phosphate O-acyltransferase)
- PNPLA4 (patatin like domain 4, phospholipase and triacylglycerol lipase)
- PRKCA (protein kinase C alpha)
- PRKCB (protein kinase C beta)
- PRKCD (protein kinase C delta)
- PRKCE (protein kinase C epsilon)
- PRKCG (protein kinase C gamma)
- PRKCH (protein kinase C eta)
- PRKCI (protein kinase C iota)
- PRKCQ (protein kinase C theta)
- PRKCZ (protein kinase C zeta)
- PRKD1 (protein kinase D1)
- PRKD2 (protein kinase D2)
- PRKD3 (protein kinase D3)
- RACGAP1 (Rac GTPase activating protein 1)
- RAF1 (Raf-1 proto-oncogene, serine/threonine kinase)
- RAPGEF2 (Rap guanine nucleotide exchange factor 2)
- RASGRP1 (RAS guanyl releasing protein 1)
- RASGRP2 (RAS guanyl releasing protein 2)
- RASGRP3 (RAS guanyl releasing protein 3)
- RASGRP4 (RAS guanyl releasing protein 4)
- RASSF1 (Ras association domain family member 1)
- RASSF5 (Ras association domain family member 5)
- ROCK1 (Rho associated coiled-coil containing protein kinase 1)
- ROCK2 (Rho associated coiled-coil containing protein kinase 2)
- SGMS1 (sphingomyelin synthase 1)
- SGMS2 (sphingomyelin synthase 2)
- SNTG1 (syntrophin gamma 1)
- STAC (SH3 and cysteine rich domain)
- STAC2 (SH3 and cysteine rich domain 2)
- STAC3 (SH3 and cysteine rich domain 3)
- TNS2 (tensin 2)
- TRPC3 (transient receptor potential cation channel subfamily C member 3)
- TRPC6 (transient receptor potential cation channel subfamily C member 6)
- TRPC7 (transient receptor potential cation channel subfamily C member 7)
- UNC13A (unc-13 homolog A)
- UNC13B (unc-13 homolog B)
- UNC13C (unc-13 homolog C)
- VAV1 (vav guanine nucleotide exchange factor 1)
- VAV2 (vav guanine nucleotide exchange factor 2)
- VAV3 (vav guanine nucleotide exchange factor 3)

Link: http://www.hmdb.ca/metabolites/HMDB07348
